Organism: Homo sapiens
Source: miEAA, NPInter mature

microRNAs (1):
hsa-miR-106a-3p

microRNA set: RP11-510M2.10
